extracellular region (part 1 of 2)
Homo sapiens, Harmonizome dataset COMPARTMENTS Curated Protein Localization Evidence Scores

The space external to the outermost structure of a cell. For cells without external protective or external encapsulating structures this refers to space outside of the plasma membrane. This term covers the host cell environment outside an intracellular parasite. (Gene Ontology, GO_0005576)

Set type: cellular component
Association: protein-cellular component associations by integrating evidence from manual literature curation
Measurement: association by literature curation

Genes (4341):
ITGA4, ITGAV, ITGAM, IGF2R, ART3, UPK2, CFH, CFI, CFD, CFB, CFP, PRKAR2A, PRKAR2B, ITGA2B, MSMB, CHMP5, ENTPD6, LNPEP, ALPL, VMO1, IGHV1-2, NPC2, DAG1, PSMB2, CRIPTO,
COL14A1, MB, ITCH, CHMP4B, LIF, SYT7, IGKV1-17, NBL1, SMPD1, ENO1, ENO3, PLA2G7, PLA2G5, PLA2G3, VGF, WNT3, WNT2, WNT1, LRRN4, WNT6, WNT4, DKK1, DNPH1, PPT1, ADAM12,
ADAM15, MEPE, PCSK9, PCSK6, PCSK5, PLTP, FAM151A, PGLS, VPS28, TMC5, WNT10A, WNT10B, PYY, LAMB1, LAMB3, LAMB2, LAMB4, MGP, ADSS2, CPN2, CPN1, KRT31, KRT32, KRT35, KRT37,
KRT36, IL21, IL20, IL25, IL26, TIMP1, C4B, AHRR, MACROH2A2, BHMT, FTL, PLA2G2A, PLA2G2E, PLA2G2F, CYFIP1, CYFIP2, REG1A, REG1B, IGKV2-30, SERPINB9, SERPINB8, SERPINB1, SERPINB2, SERPINB5, SERPINB6,
GLIPR2, ACTN2, ACTN1, ACTN4, EZR, GDI2, WIF1, INSL5, INSL3, QPCT, LGMN, ACTR3B, KRT33B, APEH, STOM, PBLD, GPC1, ORM1, ORM2, TPSAB1, RAB27A, RAB27B, DCXR, GPHA2, PAM,
DCN, DCD, FLRT1, FLRT3, FLRT2, QRFP, CD27, IFI30, PSG6, COL27A1, AKR7A2, AKR7A3, CTRB1, CAB39, DEFA1B, IFNW1, YBX1, FBN1, AOAH, UBA52, IBSP, NID2, NID1, F13B, IGLL5,
HSPD1, WWP2, WWP1, TPI1, PRTN3, CTSH, CTSL, CTSA, CTSB, CTSC, CTSD, CTSG, CTSZ, CTSS, UBA1, PENK, GNS, OTOP1, PNLIP, LYZ, LYN, PRH2, PRH1, PDGFC, CRHBP,
USP14, RETN, RPTN, VWF, SI, IFNA21, DEFA6, DEFA4, DEFA3, DEFA1, NRP1, GSTA5, GSTA1, GSTA2, GSTA3, SIGLEC10, PROS1, PLA2G12B, PLA2G12A, CCL4L1, GDPD3, BASP1, YWHAQ, YWHAH, YWHAB,
YWHAG, YWHAE, AGER, RFNG, PLD3, SCUBE1, PPIC, PPIB, PPIA, FGF1, PTHLH, PIP, PI3, AMH, EPHA3, COL9A1, CD200R1, TF, TG, CPA1, IGKV3-11, IGKV3-15, NECTIN1, BROX, MXRA8,
ITGB1, ITGB5, FGG, FGA, FGB, LY96, CEL, IL9R, C1QBP, ABCB1, ABCB4, IFNB1, LRP2, ANTXR2, C8A, C8B, C8G, CHIT1, SERPINI1, SERPINI2, TOM1L2, LRRC15, FSHB, PEF1, IGKV3-7,
PRPH, MUC4, CRISPLD2, CRISPLD1, KLK2, KLK3, KLK4, KLK5, KLK6, IGF2, IGF1, SST, FAM168B, NTF3, NTF4, UGDH, CXADR, GALNS, ENO2, GLO1, PROK1, PROK2, SFRP2, SFRP1, COL1A2,
CEMIP, LACRT, COL6A1, COL6A2, COL6A5, KLK12, KLK13, KLK11, KLK14, EMILIN1, P2RX4, IGLV2-23, CAPZA2, CAPZA1, CPVL, GFER, PCDH12, PCDH15, PVR, KISS1, COL17A1, CHSY1, CHI3L1, SEC14L3, SEC14L2,
IL1A, IL1B, KRT6C, KRT6A, COMP, COMT, IL18, IL19, IL10, IL11, IL13, IL15, LTA4H, AKR1B1, DSC2, DSC1, SOD2, SOD3, SOD1, VWA2, VWA1, ISLR, THNSL2, CCL11, CCL13,
CCL14, CCL15, CCL16, CCL17, CCL18, CCL19, SERPINA3, SERPINA4, SERPINA5, SERPINA6, SERPINA9, PPIAL4A, HPSE2, MUC16, RAB5C, RAB5B, WNT7A, WNT7B, OSCAR, SCGB1D4, TMBIM1, GLG1, ENTPD2, PROCR, TMEFF2,
STAMBP, CGB8, CGB5, CGB7, CGB1, CGB2, SMR3B, NDNF, RNASET2, IL33R, PEBP1, PEBP4, TNFRSF25, HTN1, CD248, APOC4, APOC2, APOC3, PGK2, PGK1, CDH11, CDH13, CDH15, CREG1, CDH16,
PCMT1, CPA2, OSM, NPHS2, BAIAP2L1, HNRNPK, FASN, HNRNPM, CD55, CD59, CD5L, H4C3, H4C2, H4C1, H4C6, H4C5, H4C4, H4C12, H4C11, H4C9, H4C8, H4C13, AGGF1, TPSB2, ST6GAL1,
OTUB1, HSPG2, LAIR2, DEFB4A, TAC1, TAC3, HPX, HPN, FBP1, EEF1G, ADAM9, SCT, WFDC1, INHA, IGFALS, SEBOX, TBC1D10A, IGHG4, IGHG1, IGHG2, IGHG3, BPIFB2, ENOX2, ACO1, WFDC2,
ITM2B, VPS25, PHGDH, F12, F11, LCN1, LCN2, BPI, LCN9, CDHR2, CDHR5, GLOD4, QDPR, HSPA1B, HSPA1A, PF4, CLTCL1, CRTAC1, PKHD1L1, DEFB107B, DEFB107A, RETNLB, PRSS1, PRSS3, PRSS8,
MAT2B, DLL1, AQP2, ACTC1, FTH1, S100A11, S100A13, S100A12, CACNA2D1, TNXB, GSTT2B, TNR, TNF, TNN, KRT38, IL22, PCYOX1L, FLNA, DKK4, DKK3, PLBD2, TUBB, CST8, CST6, CST5,
GP5, GP6, GP2, EXTL2, MAN1A1, ATIC, MAN2A1, SLURP1, COL18A1, EDN1, EDN3, EDN2, PTTG1IP, DKKL1, TGFA, IGFL1, PLAU, PLAT, PLAA, B2M, PSAP, NOG, CCN3, F10, RBMXL1,
PNP, HAMP, MR1, KERA, IGFBP2, IGFBP3, IGFBP1, IGFBP7, IGFBP4, IGFBP5, CKLF, CLIC1, LCN6, PPIAL4C, EREG, OLR1, IGLV1-51, IL4R, PLSCR1, PRKACA, PRKACB, GNA14, GNA13, GNA11, MFGE8,
SEMG1, SEMG2, TMEM132A, CCL28, CCL21, CCL20, CCL23, CCL22, CCL25, CCL24, CCL27, CCL26, CTF1, SULF2, SULF1, FNDC5, FDCSP, ATP6V0A1, ATP5F1A, NANS, MATN1, MATN3, MATN2, MATN4, BDH2,
ENDOU, NPPA, KRT3, KRT2, KRT1, KRT7, KRT9, KRT8, SPTBN4, C1QTNF12, CHMP2B, CHMP2A, PRF1, H2AZ2, H2AX, MACROH2A1, H2AZ1, PEDS1-UBE2V1, H2AJ, BAIAP2, GP1BA, GLB1, ODAM, EDIL3, UBE2D2,
UBE2D3, APOF, APOD, APOE, APOB, APOH, LGALS3BP, HGFAC, NGF, HP, AXL, PMP2, JMJD7, ZP1, ZP3, ZP2, ZP4, TTYH3, SPAG11B, SPAG11A, DES, ACE, ATP5F1B, MET, LALBA,
CLPS, NHERF2, NHERF1, CPM, CPE, CPQ, IGLV7-43, KRT13, KRT10, PLA2G4B, COL11A1, COL11A2, ALDH1L2, ALDH1L1, GNG7, GNG4, SERPIND1, OMD, ELN, CEACAM16, B4GALT1, FCN3, FCN2, FCN1, SULT2B1,
MTCL2, PPP2R1B, WNT2B, HSPB1, CSPG4, PEDS1, SCGB1A1, ALAD, KARS1, IL12B, IL12A, ELANE, CELA2B, PDCD10, IGKC, ACLY, BPIFA1, ARL15, CBLIF, ACTR1B, ACTR1A, CD177, DEFB118, DMBT1, QSOX1,
AGRP, AGRN, ECM2, ECM1, IL1RAP, CANX, MAPK15, PTPA, PTGDS, C1RL, MME, ALOX15B, ENDOD1, ITLN1, ADIRF, PLGLB1, PLGLB2, AHCY, TIMP4, TIMP3, TIMP2, EPX, EPO, SCPEP1, NME2P1,
CMPK1, PAPPA, ACTR3C, MST1, MSTN, EPDR1, POTEJ, POTEI, POTEF, ASIP, GHR, GH1, GH2, SFN, ACTB, F13A1, MGAT1, MGAT5, MMP8, MMP9, MMP7, MMP2, SHMT1, WARS1, IL36RN,
MAN2B2, MAN2B1, FSTL3, FSTL1, UBB, UBC, PATE2, AKR1A1, H2AC25, HSP90AB2P, FGF19, FGF10, FGF17, VCAM1, APRT, CLCA2, AQP1, APOL1, LCP1, PKM, NAPRT, COL5A3, LAMP2, LAMP1, ASAH1,
ADM2, CETP, BCAS1, PABPC1L, CD81, CD86, CD8A, PPY, TAFA5, RTN4RL1, RTN4RL2, NCAM1, CGA, CGB3, ADA2, PDGFA, PDGFB, SYTL1, TKT, MSLN, NDFIP1, CIB1, ATP6V0D1, FCAR, C4BPA,
C4BPB, PSMA2, PSMA1, PSMA7, PSMA8, CCL3L1, MEGF8, GSTP1, IFNK, LHB, IFNG, CAPZB, GSTO1, TTC38, HMGB2, HMGB1, TGM2, TGM4, RALB, RALA, SGSH, VPS37D, VPS37C, VPS37B, GUCA2A,
GUCA2B, COL12A1, PF4V1, CHIA, ADAM23, ADAM28, MMEL1, CBR1, ANXA1, ANXA3, ANXA2, ANXA5, ANXA4, ANXA7, ANXA6, HTN3, USH2A, PYGB, PYGL, PYGM, PGM1, PGM2, SHBG, VPS36, NEDD4L,
THY1, ANGPTL6, ANGPTL4, ANGPTL2, ANGPTL1, MMP16, MMP17, MMP19, TCN1, TCN2, GPRC5A, GPRC5C, AHSG, PFN1, IL37, IL34, IL33, AZU1, ERAP1, GATM, GNB4, GNB1, GNB3, GNB2, CDCP1,
IGKV2-28, IL18BP, RPE, RP2, WNT9A, SERPINC1, CLN5, FLNB, SIAE, PXDN, NPEPPS, RAB7A, EFEMP1, EFEMP2, WNT5B, WNT5A, TXN, ANPEP, GGH, IL17D, IL17F, IL17A, IL17B, IL17C, PGAP6,
PRCP, LPO, LPA, DDAH1, DDAH2, JAM3, GALNT7, GALNT1, KIF12, NAGLU, DKK2, LOXL1, LOXL2, LOXL3, DEFB126, SELENBP1, SNX18, ICAM4, ICAM1, CTDSP1, NRG1, NRG3, CORIN, SPINT1, APOA5,
APOA1, GHRH, SPARC, SLIT3, SLIT2, SLIT1, DBI, DBH, AFP, PRG2, PRDX6, PRDX5, PRDX2, PRDX1, MMRN2, CSTB, CD38, CD34, UEVLD, ADAMTS10, ADAMTS13, GALP, SORD, FCGR3A, FCGR3B,
ALDH1A1, ALDH1A3, RBP3, RBP4, CHTF8, GPRC5B, FAT4, RHOJ, RHOG, ESD, DSPP, NPR3, EBI3, HRG, AMELX, AMELY, FLT4, FLT1, PODN, COL25A1, CTRB2, DEAF1, PRSS27, IGHA2, IGHA1,
TLN1, PROM2, RNASE1, RNASE3, RNASE2, RNASE7, RNASE6, FGF9, FGF8, FGF7, FGF6, FGF2, SDC1, SDC4, LEP, TXNDC17, CNDP1, CNDP2, NPB, NPY, NPW, NPS, TECTA, TECTB, VEGFA,
VEGFC, VEGFB, FLOT1, FLOT2, PLA2G15, PLA2G10, FOLH1, BCRP4, COTL1, CLCF1, PMCH, EPHB4, ANG, LYPLA1, P4HB, DEFB105A, DEFB105B, STEAP4, ADCYAP1, SPON2, FBN2, IGLC1, IGLC3, ITIH1, ITIH3,
ITIH2, ITIH4, GMPPA, TPP1, MYL6, PALS1, IFNA6, SPACA3, HBEGF, GSTT2, MAP2K2, BDNF, LDHC, CAND1, ASS1, SPX, SPR, SPN, SPPL2A, GRP, THSD1, GRN, ATG4C, TMC4, UBE2NL,
RAC2, RAC3, RAC1, VCP, MYO1D, MYO1C, LGALS3, LGALS1, NMU, NMB, JCHAIN, BMP7, BMP5, BMP4, BMP3, BMP2, CAP1, CAPG, MPO, AVP, MPI, ADH5, IL6ST, PPP1R7, ACAT1,
ACAT2, BHMT2, MMP28, MMP25, MMP26, MMP23B, B3GNT1, B3GNT8, TUFT1, FN1, OXT, KRT75, KRT74, KRT77, KRT76, KRT71, KRT73, KRT72, KRT79, IL6R, NT5C, NT5E, GNAQ, GNAS, GNAL,
FST, SLC44A2, SLC44A4, C1R, HBB, HBZ, ACTR3, ACTR2, IDUA, GNRH2, GNRH1, WNT8A, WNT8B, PNOC, NAPB, NAPA, COL15A1, IGFBP6, S100A9, S100A8, S100A7, GNG12, PMEL, SHH, LUM,
LGI1, OPRPN, TFRC, SMS, SMO, STC1, RTN4R, F2, MON2, F9, CHL1, ACT, A1BG, IGHM, KLKB1, RLN1, RLN2, RLN3, CPB2, CPB1, CRP, CRH, CR1, GPD1L, CD63,
CELA1, PSCA, PAEP, DNASE1, C1QB, BCHE, G6PD, PPIAL4D, SERPINF1, SERPINF2, CUBN, MINPP1, GANAB, SPP1, SPP2, MYL6B, RAB2A, RAB2B, RAB21, NQO2, LEFTY2, LEFTY1, ARRDC1, GPHB5, CCT6A,
CANT1, GBA1, GAPDH, PRLR, PRLH, SLC3A2, H4C16, ABHD14A, CACNB2, PLPP1, GPI, F7, INS, PPT2, SARS1, EPS8, SFTPD, SFTPB, SFTPC, ADAMTSL5, HAS3, ARSG, CA4, FGFR4, FGFR2,
FGFR3, FGFR1, CXCL1, CXCL3, CXCL2, CXCL5, CXCL6, CXCL9, CXCL8, UBE2N, PTGFR, HDHD2, LFNG, EIF6, CRIM1, CRY2, SUSD2, C9orf72, PATJ, C16orf89, SLC5A10, SDCBP, DEFB106A, DEFB106B, COL26A1,
DNASE2, MITD1, GPLD1, REN, CAT, ARSA, ARSB, HEXA, CA1, HEXB, CA6, RBMX, OGN, FBLN2, FBLN1, FBLN5, SEMA5A, LYNX1, TGFB2, TGFB3, TGFBI, CRYL1, JMJD7-PLA2G4B, CORO1B, CORO1A,
WASF2, WASF3, YWHAZ, PLXNB1, PAPPA2, NAGA, FOLH1B, MFAP5, MFAP4, MFAP2, MFAP1, TNFSF12, TNFSF11, CCT2, CCT3, CCT4, ASPN, UBE2V2, IGHV1-46, LBP, ATP1B1, FABP4, FABP5, FABP3, PGAM1,
AKR1C1, IGLV3-19, NEU1, IGKV3D-15, TUBB6, TUBB1, SH3BGRL3, OLFM2, OLFM4, EFNA1, UCN2, UCN3, CLEC11A, XCL2, XCL1, TFPI2, TNC, LRG1, CHGA, CHGB, MSN, GDNF, COL8A2, COL8A1, SIGLEC6,
SIGLEC1, FOLR3, LILRB4, CDC42, PRL, FETUB, EPHX2, APOA4, APOA2, LYVE1, BGLAP, IGLV1-47, PTH2, NME1-NME2, IGKV2-40, GHRL, IL17RA, HBA1, MUC5B, RAP2B, CORT, LRRC57, FAM3C, TUBB4B, AADACL2,
EDEM2, IGKV1-5, CCL2, CCL3, CCL1, CCL7, CCL4, CCL5, CCL8, NME1, NME2, FREM2, GSTM2, GSTM3, CSH2, CSH1, FCGBP, APLN, ATP8A1, UMOD, AFM, AZGP1, CRISP3, SCARB2, NIBAN1,
NIBAN2, TNFSF15, TNFSF14, DYNC1H1, PZP, DDT, LAMC2, LAMC3, LAMC1, PCBD1, MDH2, MDH1, EMC10, KRT28, KRT26, KRT27, KRT24, KRT25, HYAL1, DPEP1, IFNAR2, SERPINE1, SERPINE2, C4A, C11orf52,
BKGD, KPNB1, HGD, CILP, PLXDC1, WNT3A, RAB10, TINAGL1, EPPIN, PDYN, NAXE, GAL, GAA, CPNE8, PON1, CPNE3, CPNE2, UGP2, GFRA4, NECTIN2, NECTIN4, EHD4, EHD1, CD163, ADIPOQ,
MUC2, MUC1, CRB1, MUC6, CRB2, NRTN, TSG101, CD40LG, FGL1, FGL2, CTHRC1, DIPK2A, PGAM4, PGAM2, FABP1, AKR1C4, EPS8L1, EPS8L2, BTD, BTC, HSP90AA4P, PRELP, TNFRSF6B, CAMP, SCGB3A1,
SCGB3A2, TXNDC5, XDH, CX3CL1, PPBP, CABP4, SPINK5, SPINK2, SPINK1, CCN5, CCN6, CCN4, IL22RA2, ADM, AKR1C3, H2AC17, H2AC16, H2AC13, H2AC12, H2AC15, H2AC14, H2AC8, H2AC7, H2AC11, H2AC1,
H2AC6, H2AC4, RHOQ, CD14, BTN1A1, ENPEP, PTX3, RHOF, H4C15, H4C14, FUCA1, FUCA2, GNL1, GNLY, KITLG, SERPINA12, SERPINA10, FIGNL1, CLU, KNG1, LMAN2, ACTG1, ACTG2, SNORA29, IDH2,
IDH1, NPPB, NPPC, CUTA, BPGM, ADGRE5, ADGRE3, LIPH, PI15, ROBO4, RNH1, TRH, SLC26A2, SLC26A4, SCG5, SCG3, SCG2, GIP, PAICS, VTA1, AKR7L, EGFR, JAG1, ADAMTS3, ADAMTS9,
CDH1, CILP2, DOP1B, MERTK, SLC5A8, UCN, IGLV3-21, ENAM, TOM1L1, FGF22, FGF23, MPST, ALDH7A1, SPOCK1, SPOCK2, SPOCK3, NAPSA, ATP6V1A, MVP, ALB, LILRA5, DEFB103B, DEFB103A, INHBA, INHBB,
TSHB, LY86, CD9, CDA, CD274, ENPP6, DNM1, DNM3, DNM2, IFNA8, IFNA2, IFNA1, IFNA7, IFNA5, IFNA4, CRYAB, UPK3A, LDHA, LDHB, CFL2, CFL1, FOLR1, COL7A1, COL4A6, COL4A5,
COL4A4, COL4A3, COL4A2, COL4A1, TMPRSS11D, EDA, XPNPEP1, XPNPEP2, QPRT, CFHR2, CFHR3, CFHR1, CFHR4, CFHR5, SRPX2, HABP2, H2AC18, H2AC19, SRI, LOX, PIGR, IGKV1-33, IGKV1-39, COL19A1, TALDO1,
CRYZ, CRYM, ATP6V1B1, ATP6V1B2, MEP1B, ANGPT2, ANGPT1, ANGPT4, IGLV2-14, ARHGDIA, HBA2, RAET1E, FAM3B, FAM3D, ERBB3, SMPDL3B, SMPDL3A, VPS4A, VPS4B, GBE1, CLTC, PCOLCE, CPNE9, CPNE1, CPNE7,
CPNE6, CPNE5, CPNE4, REG3A, EEF2, IL36A, IL36B, LIPC, LIPG, LIPF, LIPI, MTHFD1, TXLNA, RAB4A, ATP6AP2, SECTM1, GGTLC2, NARS1, TOLLIP, NAMPT, RNASE4, IL15RA, POMC, ACHE, PRB3,
PRB4, GGT2P, GGT1, GGT6, PTPRS, PTPRG, PTPRD, PTPRJ, ISG15, GGTLC3, TNFSF13B, TFPI, APCS, LTBP4, LTBP2, LTBP1, AMY1C, MLPH, DEFB1, VIP, RAB11A, RAB11B, VEGFD, LCAT, RDX,
PARK7, NXPE1, GUSB, TNFRSF18, TNFRSF1B, TNFRSF1A, CLEC3B, AMBP, AMBN, VIM, WNT11, THPO, ESM1, AGT, COL11A2P1, HPR, HMCN1, ARF3, ARF1, ARF6, ARF5, PRADC1, CD44, CD40, GAST,
GAS6, ACTA1, COL6A3, CALCA, CALCB, IGLV2-8, CKB, FCER2, ICOSLG, ARHGAP1, ANXA11, SLPI, LDHAL6A, HSP90AB1, TRHDE, GRB2, ULBP2, ITFG1, CXCL11, CXCL12, CXCL14, CXCL17, CXCL16, PEPD, UACA,
VASH1, ACP1, ACP2, GLA, ACP3, PRSS12, IL17RB, NAAA, VAT1, GGACT, TEK, STXBP2, HAPLN1, FLT3LG, IL6, IL7, IL4, IL5, IL2, IL3, IL9, TLR9, ADGRG1, GDF15, GDF10,
GZMA, GZMM, GZMK, MYH10, MYH11, PPP2R1A, PGF, PGD, PGC, MIA, MIF, RNPEP, SNCA, FKRP, DEFB104B, DEFB104A, PODXL, MC1R, IGKV1D-16, SLC9A3, A2M, FAS, FAH, AMY2A, AMY2B,
CCK, PCBP2, PCBP3, PCBP1, C1QL1, C1QL3, SEMA3C, CNMD, IFNL1, A2ML1, TOM1, MYOC, MYOF, EGF, SLC12A1, SLC12A3, STK26, STK25, STK24, GKN2, NPFF, PRR4, PSME2, GRHPR, TAGLN2,
CDSN, GSS, GSR, GSN, PABPC1, PABPC3, IDE, SORL1, CELA2A, CSN2, CSN3, PGLYRP2, PGLYRP1, UTS2, SAA4, SAA2, SAA1, ST3GAL3, ST3GAL1, ST3GAL6, ST3GAL4, C9, C3, C2, C7,
C6, C5, CP, PGA3, PGA4, NUCB1, NUCB2, PTN, PTH, ARPC3, ARPC2, IL1RN, LAP3, IL7R, HID1, DDTL, FGFBP3, FGFBP1, PABPC1L2B, PABPC1L2A, FRK, MUC3A, PACSIN3, COPA, H2AC21,
H2AC20, IGKV5-2, GDF1, WNT9B, FASLG, ACE2, IL16, LTA, TINAG, LTF, PROM1, CSF1, CSF2, CSF3, CNTN1, IQGAP1, ZG16B, CST3, GSTT1, KDR, MVB12A, COL13A1, KL, ALDH9A1, DYSF,
RPS27A, MDK, LAMA1, LAMA2, LAMA3, LAMA4, LAMA5, F3, F5, F8, CCN1, ABO, C1QC, C1QA, UNC119, ABHD14B, BST1, IMPG2, SERPING1, SERPINA1, SERPINA7, TSPAN1, TSPAN6, TSPAN8, THBS4,
THBS1, NPVF, FCMR, HSP90AA1, RAB35, RAB3D, RAB3B, PDCD6IP, WNT16, HSPA6, HSPA4, HSPA8, LIFR, EMILIN2, GC, TTR, GCA, GCG, PROZ, PROC, NUTF2, IL38, SDCBP2, VASN, MASP1,
MASP2, IGKV4-1, VDAC1, MISO1, NEDD4, TFF2, TMPRSS2, ANO6, COL3A1, MELTF, LEAP2, SLC2A5, CEACAM1, CEACAM5, CEACAM8, MLN, FMOD, SRGN, KRT84, DPP4, DPP7, GOT2, GOT1, BCAN, AMY1A,
AMY1B, CSN1S1, BMP15, CNP, RHCG, ACTA2, HTRA1, EMID1, CXCL10, CXCL13, HRNR, MGAM, TPT1, MYH9, CC2D1A, CAPN7, CAPN5, CAPN1, CMA1, TKFC, MAN1C1, IFNA13, IFNA10, IFNA17, IFNA16,
IFNA14, GM2A, IGH, GPX3, GPX5, NTS, HPSE, TNFRSF11B, BGN, MYO5C, MYO5A, GBP1, STATH, PLG, ALDOA, ALDOC, ALDOB, SFTPA2, SFTPA1, CD2AP, IGKV3-20, PSPN, VCAN, ATRN, DEFB108B,
FBL, ITGA1, ITGA3, UFSP1, INKA1, ITGAL, CRTAP, ABAT, ZNF114, B3GAT3, CALM2, CALM3, CALM1, UPK1A, UPK1B, PTPN13, MYDGF, CHMP3, LRRC26, MPDU1, GCNT3, ATP5F1C, NPC1, RAB3GAP1, SLC36A2,
BTG2, PSMB9, PSMB8, PSMB7, PSMB6, PSMB5, PSMB4, PSMB3, PSMB1, VPS13D, VPS13C, BEX5, SELENOF, KRR1, TP53I3, RAB33B, CHMP4A, CHMP4C, COBLL1, PPP3CC, RPL12, MTCH2, TIAL1, MTARC2, TRIM75,
ANKFY1, GHITM, FKBP1A, ANKRD19P, EPB41L2, PCNA, TGS1, ADAM10, HAGH, PCSK2, PCSK1, RPL13AP3, CDC37, MPHOSPH8, ABI1, KRT34, IL27, ADCY1, SLC22A2, OPTC, ACACA, PLA2G2D, MRGPRD, MRGPRF, BPNT1,
BCL3, CLMP, MTM1, SERPINB3, SERPINB4, ASXL1, HDDC2, HLA-B, HLA-A, EEF1AKMT1, RAB6A, NAPEPLD, NAT8, C19orf18, COX5A, COX5B, TMEM256, TMEM254, SLC35F6, TRMT112, TSPAN15, PDXK, PDXP, INSL4, KLHL17,
SLK, NOTCH4, MSMP, NOTCH1, NOTCH2, NOTCH3, RAPGEF3, POC1B, SNRPD3, SNRPD2, KRT33A, PLOD3, NKX6-1, KCTD12, TUBA1C, TUBA1B, TUBA1A, CHMP6, RBBP8NL, GPC3, GPC4, ALDH3A2, ALDH3A1, PSMD14, PSMD11,
PSMD13, PSMD12, MYLK4, EEF1A1, MNDA, CALR, SPRR3, PFN2, PPA2, PPA1, SPAST, PAH, THRB, INTS11, RILPL2, LYPD2, LYPD3, FAT2, FAT1, PSG4, LSM6, GAMT, PLCD1, H1-4, H1-5,
CKMT1A, CKMT1B, BLOC1S1, SLC38A1, NCOA5, AP1S1, HNRNPA1, IGLL1, FUT2, KRIT1, SCRIB, CTSK, CTSE, CTSF, CTSV, GLUL, CPXM2, TMEM33, ACOT11, ACOT13, MYO15A, NACA, VAV3, FERMT3, SYNGR2,
CRKL, UBAC1, FXR2, CHCHD3, RPL7A, HNMT, NTN1, DEFA5, SPHKAP, KIFC3, HS6ST2, PLPBP, FCRL4, PDCD1LG2, CHST14, SCNN1B, SCNN1A, RUSC2, NAA50, TPPP3, TDP2, AMN, COL9A2, COL9A3, ARL1,
ARL3, ARL2, ARL6, RRM1, TXNL1, BBOX1, SLC4A4, SLC4A1, DCTN2, MXRA5, IGSF8, MOB1A, MOB1B, ITGB3, ITGB2, ITGB4, ITGB7, ITGB6, ITGB8, RAN, FGR, EXT2, MAOB, MESP2, HNRNPL,
ABCB6, CD58, ANTXR1, MAP4, PTPN23, EPHA10, UTS2B, MSRA, PDHB, LRRC17, TEKTL1, AARS1, SIRPA, GLTP, GATD1, CDCA8, MUC7, RELT, RELN, HDGF, KLK7, KLK8, COPS8, COPS6, COPS4,
MDGA1, TEX14, BMPER, DYNLL1, CARHSP1, DNASE1L1, SFRP4, SFRP5, EPCAM, KLK10, PLLP, LRRK2, MRPL18, PLA1A, KDSR, SNCG, DNPEP, TWSG1, CALB1, TUT4, PTGR1, PTGR2, MTUS1, DST, DSP,
DOCK2, LIN7A, LIN7C, RPL37A, SSC5D, LIME1, SH3GLB1, CHI3L2, MYADM, TEKT3, SNED1, KRT6B, EFHD1, AEBP1, MROH7, MS4A1, NIT2, NIT1, MAPK3, MAPK1, ANP32B, MUC19, MUC13, ZNF420, CCDC180,
NEDD8, DAB2, RAB5A, RAB29, SCGB1D1, SCGB1D2, PNPO, RPS26, RPS25, RPS20, RPS28, RPS29, CHMP1A, MIEN1, ENTPD5, ENTPD1, KIF3B, KIF3A, SUCNR1, FAM209A, CNTLN, TMSB4X, CCDC25, UBE2G1, WDR1
